MEPCE (Homo sapiens): relations recorded in curated interaction databases

MEPCE interacts with ACADM (BioGRID) [PMID 29845934]; ACAP1 (BioGRID) [PMID 29845934]; ACAT1 (BioGRID) [PMID 29845934]; ACKR3 (BioGRID) [PMID 29845934]; ACTA1 (BioGRID) [PMID 29845934]; ACTA2 (BioGRID) [PMID 29845934]; ACTB (BioGRID) [PMID 17643375, 29845934]; ACTBL2 (BioGRID) [PMID 29845934]; ACTC1 (BioGRID) [PMID 29845934, 30890647]; ACTG1 (BioGRID) [PMID 17643375, 29845934]; ACTG2 (BioGRID) [PMID 29845934]; ACTR1A (BioGRID) [PMID 29845934]; ACTR1B (BioGRID) [PMID 29845934]; AGL (BioGRID) [PMID 29845934]; AGO1 (BioGRID) [PMID 29845934]; AIMP1 (BioGRID) [PMID 29845934]; AK2 (BioGRID) [PMID 17643375]; AKAP7 (BioGRID) [PMID 17643375, 29845934]; ALDH18A1 (BioGRID) [PMID 29845934]; ALYREF (BioGRID) [PMID 17643375, 29845934]; ANP32A (BioGRID) [PMID 17643375]; ANP32B (BioGRID) [PMID 17643375]; ANP32E (BioGRID) [PMID 17643375]; AR (IntAct/BioGRID) [PMID 33640491]; ARF6 (BioGRID) [PMID 17643375].
MEPCE interacts with ARHGAP23 (BioGRID) [PMID 17643375]; ARHGEF1 (BioGRID) [PMID 17643375]; ARID3B (BioGRID) [PMID 17643375]; ATAD3A (BioGRID) [PMID 29845934]; ATAD3B (BioGRID) [PMID 29845934]; ATAD3C (BioGRID) [PMID 29845934]; ATF1 (BioGRID) [PMID 29845934, 29884807]; ATG16L1 (BioGRID) [PMID 30196744]; ATP5F1A (BioGRID) [PMID 29845934]; ATP5F1B (BioGRID) [PMID 29845934]; ATP5F1D (BioGRID) [PMID 29845934]; ATP5MF (BioGRID) [PMID 29845934]; ATP5PO (BioGRID) [PMID 29845934]; ATXN2L (BioGRID) [PMID 24981860]; BARD1 (BioGRID) [PMID 22990118]; BAX (BioGRID) [PMID 17643375]; BCAR1 (BioGRID) [PMID 33001583]; BMI1 (BioGRID) [PMID 24457600]; BOLA2 (BioGRID) [PMID 29845934]; BOLA2B (BioGRID) [PMID 29845934]; BRD2 (BioGRID) [PMID 31753913]; BRD3 (BioGRID) [PMID 31753913]; BRD4 (BioGRID) [PMID 32416067]; BRPF3 (BioGRID) [PMID 31753913]; BYSL (BioGRID) [PMID 35271311].
MEPCE interacts with C1QBP (BioGRID) [PMID 29845934]; C1orf35 (BioGRID) [PMID 24981860]; C5orf60 (BioGRID) [PMID 29845934]; C8orf33 (BioGRID) [PMID 29845934]; CAD (BioGRID) [PMID 29845934]; CAND1 (IntAct/BioGRID) [PMID 17643375, 21145461]; CANX (BioGRID) [PMID 29845934]; CAPNS1 (BioGRID) [PMID 17643375]; CAPRIN1 (BioGRID) [PMID 29845934]; CAPZB (BioGRID) [PMID 17643375, 29845934]; CBX4 (BioGRID) [PMID 24981860]; CCAR1 (BioGRID) [PMID 29845934]; CCAR2 (BioGRID) [PMID 17643375, 29845934]; CCDC124 (BioGRID) [PMID 29845934]; CCDC87 (BioGRID) [PMID 17643375]; CCNF (BioGRID) [PMID 36114006]; CCNT1 (IntAct/BioGRID) [PMID 17643375, 24981860, 29845934]; CCNT2 (BioGRID) [PMID 17643375, 24981860]; CCT2 (BioGRID) [PMID 17643375, 29845934]; CCT3 (BioGRID) [PMID 29845934]; CCT4 (BioGRID) [PMID 17643375, 29845934]; CCT5 (BioGRID) [PMID 29845934]; CCT6A (BioGRID) [PMID 29845934]; CCT7 (BioGRID) [PMID 29845934]; CCT8 (BioGRID) [PMID 17643375, 29845934].
MEPCE interacts with CDC73 (BioGRID) [PMID 17643375]; CDK1 (BioGRID) [PMID 29845934]; CDK11B (BioGRID) [PMID 17643375]; CDK8 (IntAct) [PMID 29568061]; CDK9 (IntAct/BioGRID) [PMID 17643375, 23455922, 23602568, 24367103, 24981860, 26186194 and 6 more]; CFL1 (BioGRID) [PMID 29845934]; CFL2 (BioGRID) [PMID 29845934]; CHCHD1 (BioGRID) [PMID 29845934]; CHCHD2 (BioGRID) [PMID 29845934, 33961781]; CHMP3 (IntAct/BioGRID) [PMID 26186194, 28514442, 33961781]; CHTOP (BioGRID) [PMID 29845934]; CIAO1 (IntAct/BioGRID) [PMID 24981860]; CIRBP (BioGRID) [PMID 29845934]; CIT (BioGRID) [PMID 31586073]; CKAP4 (BioGRID) [PMID 29845934]; CKAP5 (BioGRID) [PMID 17643375]; CLEC5A (BioGRID) [PMID 29845934]; CLK2 (IntAct/BioGRID) [PMID 32707033]; CLK3 (IntAct/BioGRID) [PMID 28514442, 32707033, 33961781]; CLNS1A (BioGRID) [PMID 29845934]; CLTA (BioGRID) [PMID 29845934]; CLTC (BioGRID) [PMID 29845934]; CLTCL1 (BioGRID) [PMID 29845934]; CMAS (BioGRID) [PMID 29845934]; CMBL (BioGRID) [PMID 29845934].
MEPCE interacts with CNBP (BioGRID) [PMID 29845934]; CNOT9 (BioGRID) [PMID 17643375]; COPB1 (BioGRID) [PMID 29845934]; COPB2 (BioGRID) [PMID 29845934]; COX8A (BioGRID) [PMID 34079125]; CPSF6 (BioGRID) [PMID 35271311]; CPSF7 (BioGRID) [PMID 24981860]; CS (BioGRID) [PMID 29845934]; CSNK1D (BioGRID) [PMID 24981860]; CSNK2A1 (BioGRID) [PMID 29845934]; CSNK2A2 (BioGRID) [PMID 17643375, 29845934]; CSNK2B (BioGRID) [PMID 17643375, 29845934]; CTSA (BioGRID) [PMID 24778252, 29845934]; CTTN (BioGRID) [PMID 24981860]; CUL3 (IntAct/BioGRID) [PMID 21145461]; DAP3 (BioGRID) [PMID 29845934]; DBN1 (BioGRID) [PMID 29845934]; DCAF13 (BioGRID) [PMID 24981860]; DCTN1 (BioGRID) [PMID 29845934]; DCTN2 (BioGRID) [PMID 29845934]; DCTN5 (BioGRID) [PMID 29845934]; DDB1 (BioGRID) [PMID 29845934]; DDX17 (BioGRID) [PMID 17643375, 29845934]; DDX21 (BioGRID) [PMID 29845934, 35271311]; DDX23 (BioGRID) [PMID 17643375].
MEPCE interacts with DDX3X (BioGRID) [PMID 29845934]; DDX3Y (BioGRID) [PMID 29845934]; DDX4 (BioGRID) [PMID 29845934]; DDX41 (BioGRID) [PMID 29845934]; DDX42 (BioGRID) [PMID 17643375, 24981860]; DDX5 (BioGRID) [PMID 17643375, 29845934]; DDX50 (BioGRID) [PMID 29845934]; DDX56 (BioGRID) [PMID 24981860]; DDX6 (BioGRID) [PMID 24981860, 29845934]; DEK (BioGRID) [PMID 29845934]; DHX15 (BioGRID) [PMID 29845934]; DHX30 (BioGRID) [PMID 29845934]; DHX36 (BioGRID) [PMID 29845934]; DHX40 (BioGRID) [PMID 34079125]; DHX57 (BioGRID) [PMID 29845934]; DHX9 (BioGRID) [PMID 17643375, 29845934]; DISC1 (BioGRID) [PMID 29845934]; DNAJA2 (BioGRID) [PMID 29845934]; DNAJC8 (BioGRID) [PMID 29845934]; DNAJC9 (BioGRID) [PMID 29845934]; DNM2 (BioGRID) [PMID 17643375]; DOCK1 (BioGRID) [PMID 17643375]; DOT1L (BioGRID) [PMID 35850772]; DRG1 (BioGRID) [PMID 29845934, 35271311]; DTYMK (BioGRID) [PMID 17643375].
MEPCE interacts with DYNC1H1 (BioGRID) [PMID 29845934]; DYRK2 (IntAct/BioGRID) [PMID 32707033]; E2F4 (BioGRID) [PMID 35253629]; E2F7 (BioGRID) [PMID 29845934]; EEF1A1 (BioGRID) [PMID 29845934]; EEF1A2 (BioGRID) [PMID 29845934]; EEF1B2 (BioGRID) [PMID 29845934]; EEF1D (BioGRID) [PMID 29845934]; EEF1E1 (BioGRID) [PMID 29845934]; EEF1G (BioGRID) [PMID 29845934]; EEF2 (BioGRID) [PMID 29845934]; EFHB (BioGRID) [PMID 29845934]; EFTUD2 (BioGRID) [PMID 17643375, 29845934]; EIF1AX (BioGRID) [PMID 29845934]; EIF1AY (BioGRID) [PMID 29845934]; EIF2B1 (BioGRID) [PMID 29845934]; EIF3A (BioGRID) [PMID 29845934]; EIF3B (BioGRID) [PMID 29845934]; EIF3C (BioGRID) [PMID 29845934]; EIF3D (BioGRID) [PMID 29845934]; EIF3E (BioGRID) [PMID 29845934]; EIF3F (BioGRID) [PMID 29845934]; EIF3H (BioGRID) [PMID 29845934]; EIF3M (BioGRID) [PMID 29845934]; EIF4A1 (BioGRID) [PMID 17643375].
MEPCE interacts with EIF5A (BioGRID) [PMID 24981860]; ELAVL1 (BioGRID) [PMID 29845934]; ENO1 (BioGRID) [PMID 29845934]; EP300 (BioGRID) [PMID 33742100]; EPB41L2 (BioGRID) [PMID 24981860]; EPRS1 (BioGRID) [PMID 29845934]; ERAL1 (BioGRID) [PMID 29845934]; ERBB2 (IntAct/BioGRID) [PMID 31980649]; ERH (BioGRID) [PMID 29845934]; ETFB (BioGRID) [PMID 29845934]; EWSR1 (BioGRID) [PMID 29845934]; EXOG (BioGRID) [PMID 29845934]; EXOSC2 (BioGRID) [PMID 17643375]; EXOSC5 (BioGRID) [PMID 17643375]; FAF1 (BioGRID) [PMID 29845934]; FAM76B (BioGRID) [PMID 24981860]; FAU (BioGRID) [PMID 29845934]; FBL (BioGRID) [PMID 17643375]; FBXO21 (BioGRID) [PMID 29845934]; FIP1L1 (BioGRID) [PMID 24981860]; FLNA (BioGRID) [PMID 29845934]; FRG1 (BioGRID) [PMID 29845934]; FTSJ3 (BioGRID) [PMID 29845934]; FUS (BioGRID) [PMID 29845934, 29884807]; FYN (IntAct/BioGRID) [PMID 31980649].
MEPCE interacts with G3BP1 (IntAct/BioGRID) [PMID 24981860]; G3BP2 (BioGRID) [PMID 24981860, 29845934]; GADD45GIP1 (BioGRID) [PMID 29845934]; GAPDH (BioGRID) [PMID 29845934]; GARS1 (BioGRID) [PMID 29845934]; GATAD2A (BioGRID) [PMID 29845934]; GFAP (BioGRID) [PMID 29845934]; GLB1 (BioGRID) [PMID 24778252, 29845934]; GLB1L (BioGRID) [PMID 29845934]; GLDC (BioGRID) [PMID 34244482]; GLYR1 (BioGRID) [PMID 29845934]; GOT2 (BioGRID) [PMID 29845934]; GRSF1 (BioGRID) [PMID 29845934]; GRWD1 (BioGRID) [PMID 29845934]; GTF2F1 (BioGRID) [PMID 17643375]; GTF2I (BioGRID) [PMID 17643375, 29845934]; GTF2IRD2 (BioGRID) [PMID 29845934]; GTF2IRD2B (BioGRID) [PMID 29845934]; GTPBP4 (BioGRID) [PMID 29845934]; H1-1 (BioGRID) [PMID 29845934]; H1-2 (BioGRID) [PMID 29845934]; H1-3 (BioGRID) [PMID 29845934]; H1-4 (BioGRID) [PMID 29845934]; H1-6 (BioGRID) [PMID 29845934]; H2AB2 (BioGRID) [PMID 33961781].
MEPCE interacts with H2AB3 (BioGRID) [PMID 33961781]; H2AC1 (BioGRID) [PMID 29845934]; H2AC11 (BioGRID) [PMID 29845934]; H2AC12 (BioGRID) [PMID 29845934]; H2AC13 (BioGRID) [PMID 29845934]; H2AC14 (BioGRID) [PMID 29845934]; H2AC15 (BioGRID) [PMID 29845934]; H2AC16 (BioGRID) [PMID 29845934]; H2AC17 (BioGRID) [PMID 29845934]; H2AC18 (BioGRID) [PMID 29845934]; H2AC19 (BioGRID) [PMID 29845934]; H2AC20 (BioGRID) [PMID 29845934]; H2AC21 (BioGRID) [PMID 29845934]; H2AC25 (BioGRID) [PMID 29845934]; H2AC4 (BioGRID) [PMID 29845934]; H2AC6 (BioGRID) [PMID 29845934]; H2AC7 (BioGRID) [PMID 29845934]; H2AC8 (BioGRID) [PMID 29845934]; H2AJ (BioGRID) [PMID 29845934]; H2AX (BioGRID) [PMID 29845934]; H2AZ1 (BioGRID) [PMID 29845934]; H2AZ2 (BioGRID) [PMID 29845934]; H2BC1 (BioGRID) [PMID 29845934]; H2BC10 (BioGRID) [PMID 29845934, 34079125]; H2BC11 (BioGRID) [PMID 29845934].
MEPCE interacts with H2BC12 (BioGRID) [PMID 29845934]; H2BC12L (BioGRID) [PMID 29845934]; H2BC13 (BioGRID) [PMID 29845934]; H2BC14 (BioGRID) [PMID 29845934]; H2BC15 (BioGRID) [PMID 29845934]; H2BC17 (BioGRID) [PMID 29845934]; H2BC18 (BioGRID) [PMID 29845934]; H2BC21 (BioGRID) [PMID 29845934]; H2BC26 (BioGRID) [PMID 29845934]; H2BC3 (BioGRID) [PMID 29845934]; H2BC4 (BioGRID) [PMID 29845934, 34079125]; H2BC5 (BioGRID) [PMID 29845934]; H2BC6 (BioGRID) [PMID 29845934, 34079125]; H2BC7 (BioGRID) [PMID 29845934, 34079125]; H2BC8 (BioGRID) [PMID 29845934, 34079125]; H2BC9 (BioGRID) [PMID 29845934]; H3C1 (IntAct/BioGRID) [PMID 29568061]; H3C10 (IntAct/BioGRID) [PMID 29568061]; H3C11 (IntAct/BioGRID) [PMID 29568061]; H3C12 (IntAct/BioGRID) [PMID 29568061]; H3C2 (IntAct/BioGRID) [PMID 29568061]; H3C3 (IntAct/BioGRID) [PMID 29568061]; H3C4 (IntAct/BioGRID) [PMID 29568061]; H3C6 (IntAct/BioGRID) [PMID 29568061]; H3C7 (IntAct/BioGRID) [PMID 29568061].
MEPCE interacts with H3C8 (IntAct/BioGRID) [PMID 29568061]; H4C1 (BioGRID) [PMID 29845934]; H4C11 (BioGRID) [PMID 29845934]; H4C12 (BioGRID) [PMID 29845934]; H4C13 (BioGRID) [PMID 29845934]; H4C14 (BioGRID) [PMID 29845934]; H4C15 (BioGRID) [PMID 29845934]; H4C16 (BioGRID) [PMID 29845934]; H4C2 (BioGRID) [PMID 29845934]; H4C3 (BioGRID) [PMID 29845934]; H4C4 (BioGRID) [PMID 29845934]; H4C5 (BioGRID) [PMID 29845934]; H4C6 (BioGRID) [PMID 29845934]; H4C8 (BioGRID) [PMID 29845934]; H4C9 (BioGRID) [PMID 29845934]; HADHA (BioGRID) [PMID 29845934]; HADHB (BioGRID) [PMID 29845934]; HDAC2 (BioGRID) [PMID 29845934]; HEATR3 (BioGRID) [PMID 29845934]; HEXIM1 (IntAct/BioGRID) [PMID 17643375, 24981860, 26186194, 28514442, 29845934, 33961781]; HEXIM2 (IntAct/BioGRID) [PMID 17643375, 28514442, 29845934, 33961781]; HNF4A (BIND) [PMID 14988562]; HNRNPA0 (BioGRID) [PMID 17643375, 29845934]; HNRNPA1 (IntAct/BioGRID) [PMID 17643375, 26186194, 28514442, 29845934, 33961781, 34079125]; HNRNPA1L2 (BioGRID) [PMID 29845934].
MEPCE interacts with HNRNPA2B1 (BioGRID) [PMID 17643375, 29845934]; HNRNPA3 (BioGRID) [PMID 29845934]; HNRNPA3P1 (BioGRID) [PMID 17643375]; HNRNPAB (BioGRID) [PMID 17643375, 29845934]; HNRNPC (BioGRID) [PMID 17643375, 29845934]; HNRNPCL1 (BioGRID) [PMID 29845934]; HNRNPD (BioGRID) [PMID 17643375, 29845934]; HNRNPDL (BioGRID) [PMID 29845934]; HNRNPF (BioGRID) [PMID 29845934]; HNRNPH1 (BioGRID) [PMID 17643375, 26760575, 29845934]; HNRNPH2 (BioGRID) [PMID 17643375, 29845934]; HNRNPK (BioGRID) [PMID 17643375, 29845934]; HNRNPM (BioGRID) [PMID 29845934]; HNRNPR (BioGRID) [PMID 17643375, 29845934]; HNRNPU (IntAct/BioGRID) [PMID 26496610, 29845934]; HNRNPUL1 (BioGRID) [PMID 17643375, 29845934]; HNRNPUL2 (BioGRID) [PMID 17643375, 29845934, 33961781]; HOXA3 (BioGRID) [PMID 29845934]; HOXA5 (BioGRID) [PMID 24981860]; HP1BP3 (BioGRID) [PMID 29845934]; HRNR (BioGRID) [PMID 29845934]; HSD17B10 (BioGRID) [PMID 29845934]; HSP90AA1 (BioGRID) [PMID 29845934]; HSP90AA5P (BioGRID) [PMID 29845934]; HSP90AB1 (BioGRID) [PMID 17643375, 29845934].
MEPCE interacts with HSP90AB2P (BioGRID) [PMID 29845934]; HSP90B1 (BioGRID) [PMID 29845934]; HSPA1L (BioGRID) [PMID 29845934]; HSPA2 (BioGRID) [PMID 17643375, 29845934]; HSPA4 (BioGRID) [PMID 29845934]; HSPA5 (BioGRID) [PMID 17643375, 29845934]; HSPA6 (BioGRID) [PMID 17643375, 29845934]; HSPA7 (BioGRID) [PMID 29845934]; HSPA8 (BioGRID) [PMID 29845934]; HSPA9 (BioGRID) [PMID 29845934]; HSPD1 (BioGRID) [PMID 29845934]; HSPH1 (BioGRID) [PMID 29845934]; IGF2BP1 (BioGRID) [PMID 17643375, 29845934]; IGF2BP2 (BioGRID) [PMID 17643375, 29845934]; IGF2BP3 (BioGRID) [PMID 17643375, 29845934]; IGF2R (BioGRID) [PMID 29845934]; IGKV2-30 (BioGRID) [PMID 29845934]; IGKV2D-40 (BioGRID) [PMID 29845934]; ILF2 (BioGRID) [PMID 17643375, 29845934]; ILF3 (BioGRID) [PMID 17643375, 29845934]; IMMT (BioGRID) [PMID 29845934]; IPO5 (BioGRID) [PMID 17643375]; IPO9 (BioGRID) [PMID 17643375]; ISG15 (BioGRID) [PMID 16009940]; JADE1 (IntAct/BioGRID) [PMID 24981860].
MEPCE interacts with JUN (BioGRID) [PMID 24981860]; KCNK3 (IntAct) [PMID 36012204]; KDF1 (BioGRID) [PMID 32239614]; KIF11 (BioGRID) [PMID 17643375]; KIF14 (BioGRID) [PMID 31586073]; KIF23 (BioGRID) [PMID 31586073]; KIF5B (BioGRID) [PMID 17643375]; KMT5C (IntAct/BioGRID) [PMID 24981860]; KPNA1 (BioGRID) [PMID 17643375, 29845934]; KPNA2 (BioGRID) [PMID 17643375, 29845934]; KPNA3 (BioGRID) [PMID 17643375, 29845934]; KPNA4 (BioGRID) [PMID 29845934]; KPNA5 (BioGRID) [PMID 17643375, 29845934]; KPNA6 (BioGRID) [PMID 17643375, 29845934]; KPNA7 (BioGRID) [PMID 29845934]; KPNB1 (BioGRID) [PMID 17643375, 29845934]; KRR1 (BioGRID) [PMID 29845934]; KRT1 (BioGRID) [PMID 29845934]; KRT10 (BioGRID) [PMID 29845934]; KRT13 (BioGRID) [PMID 29845934]; KRT14 (BioGRID) [PMID 29845934]; KRT15 (BioGRID) [PMID 29845934]; KRT16 (BioGRID) [PMID 29845934]; KRT17 (BioGRID) [PMID 29845934]; KRT2 (BioGRID) [PMID 29845934].
MEPCE interacts with KRT25 (BioGRID) [PMID 29845934]; KRT26 (BioGRID) [PMID 29845934]; KRT27 (BioGRID) [PMID 29845934]; KRT28 (BioGRID) [PMID 29845934]; KRT5 (BioGRID) [PMID 29845934]; KRT6A (BioGRID) [PMID 29845934]; KRT6B (BioGRID) [PMID 29845934]; KRT6C (BioGRID) [PMID 29845934]; KRT7 (BioGRID) [PMID 29845934]; KRT75 (BioGRID) [PMID 29845934]; KRT76 (BioGRID) [PMID 29845934]; KRT77 (BioGRID) [PMID 29845934]; KRT79 (BioGRID) [PMID 29845934]; KRT8 (BioGRID) [PMID 29845934]; KRT80 (BioGRID) [PMID 29845934]; KRT9 (BioGRID) [PMID 29845934]; LARP1 (BioGRID) [PMID 29845934]; LARP1B (BioGRID) [PMID 29845934]; LARP7 (IntAct/BioGRID) [PMID 17643375, 18281698, 18483487, 24778252, 26725010, 29845934 and 2 more]; LBR (BioGRID) [PMID 29845934]; LIN28A (BioGRID) [PMID 24778252, 33961781]; LIN28B (BioGRID) [PMID 29845934, 33961781]; LMNA (IntAct/BioGRID) [PMID 29568061]; LPIN3 (BioGRID) [PMID 29845934]; LRPAP1 (BioGRID) [PMID 24981860].
MEPCE interacts with LRPPRC (BioGRID) [PMID 29845934]; LRRC40 (BioGRID) [PMID 17643375, 29845934]; LSM14A (BioGRID) [PMID 29845934]; LSM14B (BioGRID) [PMID 29845934]; LSM2 (BioGRID) [PMID 17643375, 29845934]; LSM3 (BioGRID) [PMID 17643375, 29845934, 33961781]; LSM4 (BioGRID) [PMID 17643375, 29845934, 33961781]; LSM5 (IntAct/BioGRID) [PMID 28514442, 29845934, 33961781]; LSM6 (IntAct/BioGRID) [PMID 28514442, 29845934, 33961781]; LSM7 (BioGRID) [PMID 17643375, 33961781]; LSM8 (BioGRID) [PMID 29845934]; LTV1 (BioGRID) [PMID 29845934]; LUC7L (IntAct/BioGRID) [PMID 26186194, 28514442, 29845934, 33961781]; LUC7L2 (IntAct/BioGRID) [PMID 17643375, 26186194, 28514442, 33961781]; LUC7L3 (BioGRID) [PMID 17643375]; MACF1 (BioGRID) [PMID 29845934]; MAD2L1 (BioGRID) [PMID 29845934]; MAGED2 (BioGRID) [PMID 17643375]; MAP2K2 (BioGRID) [PMID 17643375]; MAP7 (BioGRID) [PMID 29845934]; MAT2A (BioGRID) [PMID 29845934]; MATR3 (BioGRID) [PMID 17643375]; MBD3 (BioGRID) [PMID 29845934]; MDH2 (BioGRID) [PMID 29845934]; MECP2 (BioGRID) [PMID 24981860].
MEPCE interacts with MEN1 (BioGRID) [PMID 35850772]; METTL16 (BioGRID) [PMID 17643375, 26472760, 29845934]; METTL17 (BioGRID) [PMID 24981860]; MFAP1 (BioGRID) [PMID 24981860, 29845934]; MIF (BioGRID) [PMID 29845934]; MOB1A (BioGRID) [PMID 17643375]; MOV10 (BioGRID) [PMID 29845934]; MRPL12 (BioGRID) [PMID 29845934]; MRPL13 (BioGRID) [PMID 29845934]; MRPL15 (BioGRID) [PMID 29845934]; MRPL19 (BioGRID) [PMID 29845934]; MRPL2 (BioGRID) [PMID 29845934]; MRPL22 (BioGRID) [PMID 29845934]; MRPL23 (BioGRID) [PMID 29845934]; MRPL24 (BioGRID) [PMID 29845934]; MRPL32 (BioGRID) [PMID 29845934]; MRPL37 (BioGRID) [PMID 29845934]; MRPL4 (BioGRID) [PMID 29845934]; MRPL44 (BioGRID) [PMID 29845934]; MRPL45 (BioGRID) [PMID 29845934]; MRPL46 (BioGRID) [PMID 29845934]; MRPL48 (BioGRID) [PMID 29845934]; MRPL49 (BioGRID) [PMID 29845934]; MRPL53 (BioGRID) [PMID 29845934]; MRPL54 (BioGRID) [PMID 29845934].
MEPCE interacts with MRPL55 (BioGRID) [PMID 29845934]; MRPL9 (BioGRID) [PMID 24981860, 29845934]; MRPS10 (BioGRID) [PMID 29845934]; MRPS11 (BioGRID) [PMID 29845934]; MRPS14 (BioGRID) [PMID 29845934]; MRPS15 (BioGRID) [PMID 29845934]; MRPS16 (BioGRID) [PMID 29845934]; MRPS17 (BioGRID) [PMID 29845934]; MRPS18B (BioGRID) [PMID 29845934]; MRPS18C (BioGRID) [PMID 29845934]; MRPS2 (BioGRID) [PMID 29845934]; MRPS21 (BioGRID) [PMID 29845934]; MRPS22 (BioGRID) [PMID 29845934]; MRPS23 (BioGRID) [PMID 29845934]; MRPS24 (BioGRID) [PMID 29845934]; MRPS25 (BioGRID) [PMID 29845934]; MRPS26 (BioGRID) [PMID 29845934]; MRPS27 (BioGRID) [PMID 29845934]; MRPS28 (BioGRID) [PMID 29845934]; MRPS30 (BioGRID) [PMID 29845934]; MRPS31 (BioGRID) [PMID 29845934]; MRPS33 (BioGRID) [PMID 29845934]; MRPS34 (BioGRID) [PMID 29845934]; MRPS35 (BioGRID) [PMID 29845934]; MRPS5 (BioGRID) [PMID 29845934].
MEPCE interacts with MRPS6 (BioGRID) [PMID 29845934]; MRPS7 (BioGRID) [PMID 29845934]; MRPS9 (BioGRID) [PMID 29845934]; MSI1 (BioGRID) [PMID 29845934]; MSI2 (BioGRID) [PMID 29845934]; MTA1 (BioGRID) [PMID 29845934]; MTA2 (BioGRID) [PMID 29845934]; MTA3 (BioGRID) [PMID 29845934]; MTREX (BioGRID) [PMID 29845934]; MYC (BioGRID) [PMID 36424410]; MYCN (BioGRID) [PMID 35013218]; MYL12A (BioGRID) [PMID 29845934]; MYL12B (BioGRID) [PMID 29845934]; MYL6 (BioGRID) [PMID 29845934]; MYL6B (BioGRID) [PMID 29845934]; NAA40 (BioGRID) [PMID 33916271]; NAP1L1 (BioGRID) [PMID 29845934]; NAP1L4 (BioGRID) [PMID 29845934]; NCAPH (BioGRID) [PMID 29845934]; NCBP1 (BioGRID) [PMID 29845934]; NCL (BioGRID) [PMID 29845934]; NCSTN (BioGRID) [PMID 29845934]; NEIL1 (BioGRID) [PMID 33961781]; NIFK (BioGRID) [PMID 29845934, 34079125]; NKRF (BioGRID) [PMID 29845934].
MEPCE interacts with NLRP5 (BioGRID) [PMID 29845934]; NOA1 (BioGRID) [PMID 29845934]; NONO (BioGRID) [PMID 24981860, 29845934]; NOP16 (BioGRID) [PMID 29845934]; NOP56 (IntAct/BioGRID) [PMID 17643375, 26496610]; NPM1 (IntAct/BioGRID) [PMID 26496610, 29845934]; NPM3 (BioGRID) [PMID 29845934]; NR2C2 (BioGRID) [PMID 30463901]; NSRP1 (BioGRID) [PMID 24981860]; NTPCR (BioGRID) [PMID 17643375]; NTRK1 (BioGRID) [PMID 25921289]; NUDT21 (BioGRID) [PMID 24981860]; NUFIP2 (BioGRID) [PMID 24981860]; NUSAP1 (BioGRID) [PMID 29845934]; P2RX3 (BioGRID) [PMID 29845934]; PABPC1 (BioGRID) [PMID 29845934]; PABPC1L (BioGRID) [PMID 29845934]; PABPC3 (BioGRID) [PMID 29845934]; PABPC4 (BioGRID) [PMID 29845934]; PABPC5 (BioGRID) [PMID 29845934]; PARP1 (BioGRID) [PMID 17643375]; PCBP1 (BioGRID) [PMID 29845934]; PCBP2 (BioGRID) [PMID 17643375, 29845934]; PCBP3 (BioGRID) [PMID 29845934]; PCBP4 (BioGRID) [PMID 29845934].
MEPCE interacts with PDIA6 (BioGRID) [PMID 29845934]; PFDN2 (BioGRID) [PMID 29845934]; PGAM5 (BioGRID) [PMID 29845934]; PHAX (BioGRID) [PMID 29845934]; PHB1 (BioGRID) [PMID 29845934]; PHB2 (BioGRID) [PMID 29845934]; PHF10 (BioGRID) [PMID 29845934]; PHF6 (BioGRID) [PMID 29845934]; PHGDH (BioGRID) [PMID 17643375, 29845934]; PHKA1 (BioGRID) [PMID 29845934]; PHKA2 (BioGRID) [PMID 29845934]; PIN4 (BioGRID) [PMID 29845934]; PIP4K2A (BioGRID) [PMID 24981860]; PIPSL (BioGRID) [PMID 29845934]; PKM (BioGRID) [PMID 29845934]; PNMA8A (BioGRID) [PMID 33961781]; POLDIP2 (BioGRID) [PMID 29845934]; POLDIP3 (BioGRID) [PMID 29845934]; POLRMT (BioGRID) [PMID 29845934]; POP1 (BioGRID) [PMID 24981860, 29845934]; POP7 (BioGRID) [PMID 29845934]; POTEE (BioGRID) [PMID 29845934]; POTEF (BioGRID) [PMID 29845934]; POTEI (BioGRID) [PMID 29845934]; POTEJ (BioGRID) [PMID 29845934].
MEPCE interacts with PPA2 (BioGRID) [PMID 29845934]; PPIA (BioGRID) [PMID 29845934]; PPIB (BioGRID) [PMID 29845934]; PPIF (BioGRID) [PMID 29845934]; PPIH (BioGRID) [PMID 17643375, 29845934]; PPIL4 (BioGRID) [PMID 24981860]; PPM1G (BioGRID) [PMID 29845934]; PPP1R10 (BioGRID) [PMID 24981860]; PPP2R1A (BioGRID) [PMID 29845934]; PRDX1 (BioGRID) [PMID 29845934]; PRKAR1A (IntAct/BioGRID) [PMID 31980649]; PRKD1 (IntAct/BioGRID) [PMID 31980649]; PRKN (BioGRID) [PMID 35509820]; PRP4K (BioGRID) [PMID 24981860]; PRPF19 (BioGRID) [PMID 22863883, 29845934]; PRPF3 (IntAct/BioGRID) [PMID 17643375, 24778252, 28514442, 29845934, 33961781]; PRPF31 (IntAct/BioGRID) [PMID 17643375, 28514442, 29845934, 33961781]; PRPF38A (BioGRID) [PMID 24981860]; PRPF4 (IntAct/BioGRID) [PMID 17643375, 19615732, 29845934, 33961781]; PRPF40A (BioGRID) [PMID 24981860]; PRPF6 (BioGRID) [PMID 17643375]; PRPF8 (BioGRID) [PMID 17643375]; PSMA2 (BioGRID) [PMID 29845934]; PSMA3 (BioGRID) [PMID 29845934]; PSMA4 (BioGRID) [PMID 29845934].
MEPCE interacts with PSMA5 (BioGRID) [PMID 29845934]; PSMA6 (BioGRID) [PMID 29845934]; PSMA7 (BioGRID) [PMID 29845934]; PSMB5 (BioGRID) [PMID 29845934]; PSMC1 (BioGRID) [PMID 29845934]; PSMC2 (BioGRID) [PMID 29845934]; PSMC3 (BioGRID) [PMID 29845934]; PSMC4 (BioGRID) [PMID 29845934]; PSMC5 (BioGRID) [PMID 29845934]; PSMC6 (BioGRID) [PMID 29845934]; PSMD1 (BioGRID) [PMID 29845934]; PSMD11 (BioGRID) [PMID 29845934]; PSMD12 (BioGRID) [PMID 29845934]; PSMD13 (BioGRID) [PMID 29845934]; PSMD14 (BioGRID) [PMID 29845934]; PSMD2 (BioGRID) [PMID 29845934]; PSMD3 (BioGRID) [PMID 29845934]; PSMD4 (BioGRID) [PMID 29845934]; PSMD6 (BioGRID) [PMID 29845934]; PSMD7 (BioGRID) [PMID 29845934]; PSPC1 (BioGRID) [PMID 24981860, 35271311]; PTCD3 (BioGRID) [PMID 29845934]; PUF60 (BioGRID) [PMID 29845934]; PURA (BioGRID) [PMID 17643375, 29845934]; PURB (BioGRID) [PMID 29845934].
MEPCE interacts with PYHIN1 (BioGRID) [PMID 28077445]; RACK1 (BioGRID) [PMID 35271311]; RANGAP1 (BioGRID) [PMID 17643375]; RARA (BioGRID) [PMID 26496610, 29845934]; RBBP4 (BioGRID) [PMID 29845934]; RBM15B (BioGRID) [PMID 24981860]; RBM25 (BioGRID) [PMID 24981860]; RBM3 (BioGRID) [PMID 29845934]; RBM39 (BioGRID) [PMID 29845934]; RBM4B (BioGRID) [PMID 33961781]; RBMX (BioGRID) [PMID 17643375, 29845934]; RBMXL1 (BioGRID) [PMID 29845934]; REST (BioGRID) [PMID 29845934]; RFC3 (BioGRID) [PMID 17643375]; RFC4 (BioGRID) [PMID 17643375]; RFC5 (BioGRID) [PMID 17643375]; RIGI (BioGRID) [PMID 32513696]; RN7SK (BioGRID) [PMID 17643375]; RNASEH1 (BioGRID) [PMID 29845934]; RNF113A (BioGRID) [PMID 35819319]; RNF4 (BioGRID) [PMID 29180619]; RO60 (BioGRID) [PMID 29845934]; RPAP1 (BioGRID) [PMID 17643375, 29845934]; RPL10 (IntAct/BioGRID) [PMID 26496610, 29845934]; RPL10A (BioGRID) [PMID 29845934].
MEPCE interacts with RPL10L (BioGRID) [PMID 29845934]; RPL11 (BioGRID) [PMID 29845934]; RPL12 (BioGRID) [PMID 29845934]; RPL13 (BioGRID) [PMID 29845934]; RPL13A (BioGRID) [PMID 29845934]; RPL14 (BioGRID) [PMID 29845934]; RPL15 (BioGRID) [PMID 29845934]; RPL17 (BioGRID) [PMID 29845934]; RPL18 (BioGRID) [PMID 29845934]; RPL18A (BioGRID) [PMID 29845934]; RPL19 (BioGRID) [PMID 29845934]; RPL21 (BioGRID) [PMID 29845934]; RPL22 (BioGRID) [PMID 29845934]; RPL23 (BioGRID) [PMID 29845934]; RPL23A (BioGRID) [PMID 24981860, 29845934]; RPL24 (BioGRID) [PMID 29845934]; RPL26 (BioGRID) [PMID 29845934]; RPL26L1 (BioGRID) [PMID 29845934]; RPL27 (BioGRID) [PMID 29845934]; RPL27A (BioGRID) [PMID 29845934]; RPL28 (BioGRID) [PMID 29845934]; RPL29 (BioGRID) [PMID 24981860, 29845934]; RPL3 (BioGRID) [PMID 29845934]; RPL30 (BioGRID) [PMID 29845934]; RPL31 (BioGRID) [PMID 29845934, 34079125].
MEPCE interacts with RPL32 (BioGRID) [PMID 29845934]; RPL34 (BioGRID) [PMID 29845934]; RPL35 (BioGRID) [PMID 29845934]; RPL35A (BioGRID) [PMID 29845934]; RPL36 (BioGRID) [PMID 29845934]; RPL36A (BioGRID) [PMID 29845934]; RPL36AL (BioGRID) [PMID 29845934]; RPL37A (BioGRID) [PMID 29845934]; RPL37AP8 (BioGRID) [PMID 29845934]; RPL38 (BioGRID) [PMID 17643375, 29845934]; RPL39 (BioGRID) [PMID 29845934]; RPL4 (BioGRID) [PMID 29845934]; RPL5 (BioGRID) [PMID 29845934, 35271311]; RPL6 (BioGRID) [PMID 29845934]; RPL7 (BioGRID) [PMID 29845934]; RPL7A (BioGRID) [PMID 29845934]; RPL8 (BioGRID) [PMID 24981860, 29845934]; RPL9 (BioGRID) [PMID 29845934]; RPL9P7 (BioGRID) [PMID 29845934]; RPL9P8 (BioGRID) [PMID 29845934]; RPLP0 (BioGRID) [PMID 17643375, 29845934]; RPLP0P6 (BioGRID) [PMID 29845934]; RPLP1 (BioGRID) [PMID 29845934]; RPLP2 (BioGRID) [PMID 29845934]; RPN1 (BioGRID) [PMID 29845934].
MEPCE interacts with RPN2 (BioGRID) [PMID 29845934]; RPP25 (BioGRID) [PMID 29845934]; RPP30 (BioGRID) [PMID 29845934]; RPS10 (BioGRID) [PMID 29845934]; RPS10P5 (BioGRID) [PMID 29845934]; RPS11 (BioGRID) [PMID 29845934]; RPS12 (BioGRID) [PMID 29845934]; RPS13 (BioGRID) [PMID 29845934]; RPS14 (BioGRID) [PMID 17643375, 29845934]; RPS15 (BioGRID) [PMID 24981860, 29845934]; RPS15A (BioGRID) [PMID 29845934]; RPS16 (BioGRID) [PMID 29845934, 35271311]; RPS17 (BioGRID) [PMID 29845934]; RPS18 (BioGRID) [PMID 29845934]; RPS19 (BioGRID) [PMID 24981860, 29845934]; RPS2 (BioGRID) [PMID 17643375, 29845934]; RPS20 (BioGRID) [PMID 29845934]; RPS21 (BioGRID) [PMID 29845934]; RPS23 (BioGRID) [PMID 29845934]; RPS24 (BioGRID) [PMID 29845934]; RPS25 (BioGRID) [PMID 29845934]; RPS26 (BioGRID) [PMID 29845934]; RPS26P11 (BioGRID) [PMID 29845934]; RPS27 (BioGRID) [PMID 29845934]; RPS27A (BioGRID) [PMID 29845934, 33961781].
MEPCE interacts with RPS27L (BioGRID) [PMID 29845934]; RPS28 (BioGRID) [PMID 29845934]; RPS29 (BioGRID) [PMID 29845934]; RPS3 (BioGRID) [PMID 17643375, 29845934]; RPS3A (BioGRID) [PMID 29845934]; RPS4X (BioGRID) [PMID 17643375, 29845934]; RPS4Y1 (BioGRID) [PMID 29845934]; RPS4Y2 (BioGRID) [PMID 29845934]; RPS5 (BioGRID) [PMID 29845934]; RPS6 (BioGRID) [PMID 29845934]; RPS7 (BioGRID) [PMID 29845934]; RPS8 (BioGRID) [PMID 29845934]; RPS9 (BioGRID) [PMID 17643375, 29845934]; RPSA (BioGRID) [PMID 29845934]; RRAS (BioGRID) [PMID 29845934]; RRP1 (BioGRID) [PMID 29845934]; RSL1D1 (BioGRID) [PMID 29845934]; RTRAF (BioGRID) [PMID 17643375, 29845934]; RUVBL1 (BioGRID) [PMID 17643375]; RUVBL2 (BioGRID) [PMID 17643375, 29845934]; SAP30BP (BioGRID) [PMID 17643375]; SART1 (BioGRID) [PMID 17643375, 24981860]; SART3 (IntAct/BioGRID) [PMID 17643375, 19615732, 24778252, 28514442, 29845934, 33961781]; SDE2 (BioGRID) [PMID 17643375]; SERBP1 (BioGRID) [PMID 29845934].
MEPCE interacts with SET (BioGRID) [PMID 17643375, 29845934]; SF3A3 (BioGRID) [PMID 29845934]; SF3B1 (BioGRID) [PMID 29845934]; SF3B2 (BioGRID) [PMID 17643375]; SF3B3 (BioGRID) [PMID 29845934]; SF3B4 (BioGRID) [PMID 29845934]; SF3B5 (BioGRID) [PMID 29845934]; SFPQ (BioGRID) [PMID 24981860, 29845934]; SKP1 (BioGRID) [PMID 29845934]; SLBP (BioGRID) [PMID 29845934]; SLC16A8 (BioGRID) [PMID 29845934]; SLC25A13 (BioGRID) [PMID 29845934]; SLC25A31 (BioGRID) [PMID 29845934]; SLC25A4 (BioGRID) [PMID 29845934]; SLC25A5 (BioGRID) [PMID 29845934]; SLC25A6 (BioGRID) [PMID 29845934]; SLX4 (IntAct) [PMID 19596235]; SMARCC1 (BioGRID) [PMID 29845934]; SMARCC2 (BioGRID) [PMID 29845934]; SMARCE1 (BioGRID) [PMID 29845934]; SMC2 (BioGRID) [PMID 29845934]; SMC3 (BioGRID) [PMID 29845934]; SMC4 (BioGRID) [PMID 29845934]; SMPX (BioGRID) [PMID 29845934]; SNIP1 (BioGRID) [PMID 24981860].
MEPCE interacts with SNRNP200 (BioGRID) [PMID 17643375, 29845934]; SNRNP27 (BioGRID) [PMID 17643375]; SNRNP40 (BioGRID) [PMID 37689310]; SNRNP70 (IntAct/BioGRID) [PMID 28514442, 29802200, 33961781]; SNRPA1 (BioGRID) [PMID 17643375, 29845934]; SNRPB (BioGRID) [PMID 17643375, 24778252, 29845934, 33961781]; SNRPB2 (BioGRID) [PMID 24778252]; SNRPD1 (BioGRID) [PMID 29845934]; SNRPD2 (BioGRID) [PMID 17643375, 29845934]; SNRPD2P1 (BioGRID) [PMID 17643375]; SNRPD3 (BioGRID) [PMID 17643375, 29845934, 33961781]; SNRPE (IntAct/BioGRID) [PMID 28514442, 29845934, 33961781]; SNRPEP2 (BioGRID) [PMID 17643375]; SNRPF (IntAct/BioGRID) [PMID 17643375, 24778252, 28514442, 29845934, 33961781]; SNRPG (BioGRID) [PMID 17643375, 24778252, 28514442, 33961781]; SNRPGP15 (IntAct) [PMID 28514442]; SNRPN (IntAct/BioGRID) [PMID 17643375, 28514442, 29845934, 33961781]; SNU13 (BioGRID) [PMID 17643375, 29845934]; SOX2 (IntAct/BioGRID) [PMID 23667531]; SP100 (IntAct/BioGRID) [PMID 24981860]; SRP14 (BioGRID) [PMID 29845934]; SRP68 (BioGRID) [PMID 17643375, 29845934, 35271311]; SRP72 (BioGRID) [PMID 17643375, 29845934, 35271311]; SRP9 (BioGRID) [PMID 29845934, 35271311]; SRSF1 (BioGRID) [PMID 29845934].
MEPCE interacts with SRSF3 (BioGRID) [PMID 17643375, 29845934, 33961781]; SRSF4 (BioGRID) [PMID 33961781]; SRSF5 (BioGRID) [PMID 33961781]; SRSF6 (BioGRID) [PMID 33961781]; SRSF7 (BioGRID) [PMID 29845934, 33961781]; SSB (BioGRID) [PMID 29845934]; SSBP1 (BioGRID) [PMID 29845934]; SSR4 (BioGRID) [PMID 29845934]; STAU1 (BioGRID) [PMID 29845934]; STBD1 (BioGRID) [PMID 29845934]; STK38 (BioGRID) [PMID 29845934]; STRBP (BioGRID) [PMID 29845934]; SYNCRIP (BioGRID) [PMID 17643375, 29845934]; TAF15 (BioGRID) [PMID 29845934]; TAF2 (BioGRID) [PMID 24981860]; TAF9 (BioGRID) [PMID 29845934]; TBC1D15 (BioGRID) [PMID 17643375]; TCP1 (BioGRID) [PMID 29845934]; TERF2IP (BioGRID) [PMID 34079125]; TFAM (BioGRID) [PMID 29845934]; THRAP3 (BioGRID) [PMID 33961781]; THUMPD1 (BioGRID) [PMID 29845934]; TMCO6 (BioGRID) [PMID 29845934]; TOP1 (BioGRID) [PMID 24981860, 29845934]; TOX4 (BioGRID) [PMID 24981860].
MEPCE interacts with TP53 (BioGRID) [PMID 32807901]; TRA2A (IntAct/BioGRID) [PMID 26186194, 28514442, 29845934, 33961781]; TRA2B (BioGRID) [PMID 29845934]; TRIM21 (BioGRID) [PMID 29845934]; TRIM26 (BioGRID) [PMID 17643375, 29845934]; TRIM28 (BioGRID) [PMID 17643375, 29845934]; TRIM67 (BioGRID) [PMID 36215168]; TRIP12 (BioGRID) [PMID 17643375]; TRIP13 (BioGRID) [PMID 17643375]; TRMT10C (BioGRID) [PMID 29845934]; TRMT1L (BioGRID) [PMID 29845934]; TSPYL5 (IntAct/BioGRID) [PMID 24981860]; TSR1 (BioGRID) [PMID 29845934]; TTN (BioGRID) [PMID 29845934]; TUBA1A (BioGRID) [PMID 29845934]; TUBA1B (BioGRID) [PMID 29845934]; TUBA1C (BioGRID) [PMID 29845934]; TUBA3E (BioGRID) [PMID 29845934]; TUBA4A (BioGRID) [PMID 29845934]; TUBA8 (BioGRID) [PMID 17643375, 29845934]; TUBAL3 (BioGRID) [PMID 29845934]; TUBB (BioGRID) [PMID 29845934]; TUBB1 (BioGRID) [PMID 29845934]; TUBB2A (BioGRID) [PMID 29845934]; TUBB2B (BioGRID) [PMID 29845934].
MEPCE interacts with TUBB3 (BioGRID) [PMID 29845934]; TUBB4A (BioGRID) [PMID 29845934]; TUBB4B (BioGRID) [PMID 29845934]; TUBB6 (BioGRID) [PMID 29845934]; TUBB8 (BioGRID) [PMID 29845934]; TUFM (BioGRID) [PMID 29845934]; TULP3 (BioGRID) [PMID 33187986]; TUT1 (BioGRID) [PMID 17643375, 29845934]; TXN (BioGRID) [PMID 29845934]; U2AF1 (BioGRID) [PMID 17643375, 29845934]; U2AF1L4 (BioGRID) [PMID 29845934]; UACA (BioGRID) [PMID 29845934]; UBA52 (BioGRID) [PMID 29845934, 33961781]; UBB (BioGRID) [PMID 29845934, 33961781]; UBC (BioGRID) [PMID 29845934, 33961781]; UBE2M (BioGRID) [PMID 17643375]; UBE2NL (BioGRID) [PMID 17643375]; UBE2O (BioGRID) [PMID 29845934, 34921745]; UBE2S (BioGRID) [PMID 17643375]; UFL1 (BioGRID) [PMID 32807901]; UPF3B (BioGRID) [PMID 26344197]; USF3 (BioGRID) [PMID 29845934]; USP15 (IntAct/BioGRID) [PMID 19615732, 33961781]; USP39 (BioGRID) [PMID 17643375]; USP4 (IntAct/BioGRID) [PMID 19615732, 33961781].
MEPCE interacts with UTP23 (BioGRID) [PMID 33961781]; UTP4 (BioGRID) [PMID 34079125]; VCP (BioGRID) [PMID 29845934]; VIM (IntAct/BioGRID) [PMID 30021884]; WDR82 (BioGRID) [PMID 24981860]; XPO1 (BioGRID) [PMID 17643375]; XPO5 (BioGRID) [PMID 29845934]; XRCC5 (BioGRID) [PMID 29845934]; XRCC6 (BioGRID) [PMID 29845934]; XRN2 (BioGRID) [PMID 29845934]; YBEY (BioGRID) [PMID 29845934]; YBX1 (BioGRID) [PMID 17643375, 29845934, 33961781]; YBX2 (BioGRID) [PMID 29845934, 33961781]; YBX3 (BioGRID) [PMID 17643375, 29845934]; YRDC (BioGRID) [PMID 17643375]; YTHDF1 (IntAct/BioGRID) [PMID 28514442, 29845934]; YTHDF2 (BioGRID) [PMID 17643375, 29845934]; YTHDF3 (BioGRID) [PMID 29845934]; YWHAB (BioGRID) [PMID 29845934]; YWHAE (BioGRID) [PMID 29845934]; YWHAG (BioGRID) [PMID 29845934]; YWHAH (IntAct/BioGRID) [PMID 29845934, 36931259]; YWHAQ (BioGRID) [PMID 29845934]; YWHAZ (BioGRID) [PMID 17643375]; YY1 (BioGRID) [PMID 24981860].
MEPCE interacts with ZC3HAV1 (BioGRID) [PMID 29845934]; ZFR (BioGRID) [PMID 17643375, 29845934]; ZMYND11 (IntAct/BioGRID) [PMID 24981860]; ZNF287 (BioGRID) [PMID 29845934]; ZNF346 (BioGRID) [PMID 33961781]; ZNF468 (BioGRID) [PMID 29845934]; ZNF503 (BioGRID) [PMID 29845934]; ZNF511 (BioGRID) [PMID 29845934]; ZNF524 (BioGRID) [PMID 33961781]; ZNF593 (BioGRID) [PMID 29845934]; ZRANB1 (BioGRID) [PMID 35944360].